Organism: Homo sapiens
Source: Harmonizome dataset Reactome Pathways 2024
Set type: pathway
Association: protein-pathway associations from curated pathways
Measurement: association by literature curation

Genes (15):
AMER1, APC, AXIN1, CSNK1A1, CTNNB1, GSK3B, PPP2CA, PPP2CB, PPP2R1A, PPP2R1B, PPP2R5A, PPP2R5B, PPP2R5C, PPP2R5D, PPP2R5E

Gene list: CTNNB1 S45 mutants aren't phosphorylated
Link: https://reactome.org/PathwayBrowser/#/R-HSA-5358751
